Organism: Arabidopsis thaliana
Source: Plant Cistrome DAP-seq (O'Malley et al. 2016)
Assay: DAP-seq on native, methylated leaf genomic DNA
Peaks: 6279
Target rule: peak summit from 1,000 bp upstream to 200 bp downstream of the gene start

Genes with a peak near their start (2391):
AT1G08440, AT1G20540, SUN1, AT4G33390, AT4G38690, CLE10, AT4G04980, AT3G14431, MIR165b, AT3G29970, AT2G47970, AT5G41401, AT5G46115, AT1G29790, EMB3006, AT1G66870, ECT10, AT2G39870, BOA, AAE3, EHD1, AT2G30930, AAK6, AT1G21320, AT1G29270,
AT5G67200, NEDD1, DRP5A, MAN1, DAZ3, CYP81D4, LCB1, AT1G19110, CDC20.5, MBR2, AT1G59850, AT3G57890, AT1G62420, AT1G23890, KUP11, AT5G38710, AT3G23245, AT3G45880, AT3G50650, ROC1, LUT1, AT1G18490, AT3G60150, AT5G14700, AT1G55365,
RBP1, GLTP3, 2-Cys Prx B, AT3G22345, LSH2, MAPR4, ACT12, AGP20, GRF3, AT1G18550, XRI1, AT3G09080, AT2G20050, TIP5;1, AT5G15400, AT5G46270, CER9, AT5G33406, GH9B8, PERK12, AT5G58400, AT5G65820, CYP81F3, AT1G60770, AT1G66510,
CSY2, AT2G17110, MIM, AT1G49470, AT3G05741, AT5G38170, AT3G28280, FBS4, AT5G10120, AT4G34090, NFU5, OPT1, AT5G04160, VAP27-1, AT4G21500, LACS8, FIP1, SKdZeta, AT4G14815, AT1G20320, AT5G50100, WOX13, AT1G01540, AT1G20100, AT5G38400,
AT5G60350, AT5G04830, LPPbeta, AT3G31068, AT4G39672, CYP71B10, AT5G16140, VTE1, AT5G05800, EC1.5, GSA1, AT1G12805, FUS3, AT3G07730, AT2G46780, AT3G10780, AT5G40880, SBT4.13, AT1G18610, RGF2, AT3G27330, LCR38, JMJ14, EXPB2, AT2G18940,
ASY3, AT3G51290, AT3G16880, AT5G50880, AT5G47310, AT5G14720, AT1G10490, AT5G25400, AT2G04495, BT2, CRD1, AT5G28910, BZIP49, AT4G28652, THA1, AT5G21950, BGLU29, HB17, WRKY35, ABI2, SRO2, AOP1, PEPR1, AT3G28640, AT3G60260,
AT3G50880, AMT1;1, AT5G02530, CYP71A18, AT5G44470, GTE7, AT5G04690, ESB1, AT1G56130, AT4G39753, AT3G24068, AT3G62988, AT5G27560, AT4G21660, AT5G41110, AT3G01230, AT1G18770, AT4G39170, AT5G05350, LIG1, AT5G05330, AT5G52540, AUR1, MAD2, AT5G23027,
AT1G02670, AT3G21910, AT4G27900, MIR157b, AT4G33500, AT4G19645, AT4G29440, AT1G23710, AT5G45350, CDT1B, AT3G60410, MBP2, AT3G04990, AT4G18070, AT4G22592, AT5G37010, AT1G31450, AT4G17670, AT5G48240, SKIP5, UVI4-LIKE, PP2-A11, PID, AT2G22420, ICR1,
CYP81K2, AT3G13277, AT2G21250, AT3G23090, AT4G00530, AT3G09980, AT1G16170, PAO4, AT3G57720, AT1G22651, CYP81D7, AT3G10080, UBC16, LAZ1, AT3G25870, UMAMIT8, MES16, AT5G46060, AIG2L, AT4G24840, AT5G15610, AT1G14260, AT1G26660, AGL61, AT2G22241,
AT1G74250, AT4G13230, AT2G22942, MSS3, AT4G37710, AT4G29400, CXE18, AT2G37600, AT1G11620, APL2, AT1G62981, AT4G36515, AT5G19880, AT5G56560, AT5G50090, NET2B, AT5G14730, AT1G67410, HCF164, AUX1, AT2G16630, AT4G36820, AT1G67635, AT1G80540, AT3G19660,
AT3G06630, AT1G44790, AT1G04380, AT1G10865, TRM18, AT4G16141, AT5G62370, AT5G44345, BGLU42, AT1G09590, AT5G59360, AT1G11340, AT3G48140, TT10, EB1B, CHX9, BST1, AT3G23370, AT4G26190, AT1G14220, AT1G04171, AT4G03285, AT5G11960, PHT4;6, AT3G07080,
AT5G26050, emb2731, AT3G13594, PQL3, AT5G57480, AT1G72852, AT3G44700, AT1G33910, AT1G23530, AT5G17090, AT1G07750, AT3G55390, AT4G09060, UBC22, AT4G14930, AT1G02600, AT4G01960, AT5G38610, AT5G38160, AT5G36900, AT1G01250, AT3G58760, RHA3B, PSBP-2, MT1A,
LHB1B1, AT1G14240, AT5G50290, ABCB28, BEN1, AT3G29260, AT1G63520, ABI1, HD1, PDCB5, CRF6, AT5G05820, ARLA1D, MYB77, NCED2, AT3G01185, AT5G52150, AT3G51690, SBTI1.1, AT2G16270, UGT84A3, KAT3, AT1G52870, AT5G03220, ERD14,
ATL5, AT5G61470, HIR1, AT3G15160, SPS1, URE, TET7, AT3G09120, AT5G24820, RRP41, AT3G07320, SRFR1, AT4G14320, PnsB4, SPD1, AT1G08230, AT3G55252, PGR5, AT3G03150, AT2G38450, ftsh7, AT1G64760, AT3G07670, NF-YB6, AT5G37840,
AT5G45920, AT5G43660, AT5G27340, ERCC1, AT3G06980, LCR68, AT1G12244, AT4G04340, BGLU3, AT1G62780, AT3G62220, PRR3, CYCB2;3, AT1G47610, AT3G51330, AT1G76350, AT1G16000, MYB70, TUB8, CYP78A6, RR12, AT4G28790, AT5G55360, AT5G05985, AT4G18670,
AT5G46870, AT2G45600, PP2-A8, AT4G28030, AT5G57123, AT1G78930, AT3G24490, MIR394a, AT5G05250, CFM3B, LPAT2, VPS37-1, AT5G64730, AT5G37460, MBD4, AT2G01090, CAB2, AT5G44572, TIF3H1, TYRDC, AT3G05910, AT2G05755, TPPG, KCS12, AT5G42500,
CP1, HD2B, AT3G03610, BAS1, AT1G06002, LSF1, AT1G11670, AT1G23240, AT5G27370, AT4G22120, AT3G62850, BIK1, AT1G17510, AT3G19100, AT3G27540, AT3G28960, AT3G61829, AT4G17690, AT5G58450, AGO1, AT3G13857, AT1G05790, AT2G33650, AT1G64360, EMB3012,
PUM18, AT1G13605, TIC55-II, AT4G10955, AT4G10790, AT1G69350, AT2G37290, AT1G07473, AT1G71490, AT1G44542, AT1G67570, BTI2, AT1G25400, AT2G24310, GAF1, AT5G25860, MMD1, AT5G53110, AT2G13665, AT4G10490, AT3G11230, LAC11, COAD, AT5G54970, WDR5b,
AT5G27300, CYCD5;1, AT5G11010, NPG1, AT3G02610, AT2G18200, AT1G68260, AHG11, AT5G08230, PLDGAMMA1, PNC1, EM1, AT4G22820, ATK2, IREG3, SLOMO, AT5G61260, AT5G18940, PEX19-2, HMG1, GSTU5, AT3G52700, AT1G52910, MPL1, AT2G42150,
AT2G16790, RGP2, LCR69, ELF6, AT3G21300, AT1G79510, AT2G30830, KCS18, AT5G11600, ZFHD1, AT5G53270, AT1G70720, MYB49, AT3G47410, AT5G49380, AT2G37195, MBD5, SAG21, AT3G01620, AT4G36840, AT1G70990, AT5G36240, NFU1, PTB1, AT2G25010,
OPT8, AT5G25100, AT3G02420, DWA3, DGL, AtPOT1a, AT2G22620, AT3G51930, AT3G58110, NRT2.7, GRF4, CDC20.1, AT3G26445, AT3G10415, AT1G03440, AT4G16060, AT2G44200, AT1G70209, CML42, AT2G15440, AT3G14830, SUVH1, PRR5, PyrD, AT1G15630,
AT3G54910, HB-7, AT1G77420, AGL89, AT3G29431, AT4G08875, GLX1, AT5G66770, AT4G39790, AT5G65300, AT5G09450, AT3G52860, AT2G40500, AT3G18773, TRM5, AT3G10116, AT3G28370, AT3G02645, CP31B, AT1G35340, TPX2, AGL97, ACS10, DTX35, TBL20,
ULT2, AT5G14480, BEH2, AT3G60180, AT3G23880, SHOC1, AT4G33080, CK1, AT4G32820, TRFL7, BOP2, RPA, AT5G19480, CYCA1;2, AT1G11925, AT5G50890, SVL2, PYL11, AT3G12502, CYP96A15, SWEET8, AT5G46090, NTMC2T5.1, AT1G64583, MIF1,
PHYLLO, AT5G38350, CRF2, AT1G19320, EDA32, WRKY21, CYP78A9, AT4G33666, AT3G12340, SAH7, AT1G23640, AT4G39986, AT3G03160, CYP94D2, AT5G38570, RHC1A, AT2G23830, DREB2B, RABE1b, AT3G01435, AT1G54530, MYB73, SOM, TRX5, AT4G34480,
FIS2, AT5G67488, AT3G47400, AT1G30690, FRO1, AT1G76250, AT2G38870, ATSAC1B, CAF1b, AT5G42825, AT2G15630, HTA2, AT1G75140, PS1, RKL1, AT1G32570, CHR5, AT5G40710, AT5G44040, AT4G27640, AT3G59660, ENODL4, UNE7, AT5G53100, NDC1,
AT3G60320, HD2C, RNS1, AT2G21930, AT1G12660, AT1G68552, GSK1, QQT1, ATCS, AT4G34760, AT1G15740, FXG1, MLP329, TUA6, MCA2, AT5G45700, AT2G45620, MTO1, AT1G11200, AT5G42560, AT1G18530, AT1G25460, RLP23, GPAT3, UBC12,
AT1G61840, AT3G59300, AT3G56330, AT3G51440, RBP47C', AT1G72250, AT4G14370, AT3G10260, PnsL3, AT3G06970, IAA6, MYBR1, AT1G20460, AT4G02760, AT1G05780, AT4G36790, EXO70G1, UBP11, AT1G64210, AT5G07260, AT5G38040, AT4G30872, QUL1, PPI2, AT1G75580,
TUB1, LYK5, HVA22E, AT4G23420, AT4G16765, AT5G57910, AT3G12100, RTFL22, GSTF6, SCRL26, AT1G76670, AT1G05770, AT5G26060, PBD1, IMK2, AT5G56480, AT3G52030, AT1G03710, LCD, AT3G26910, AIL6, AT3G24535, AT4G13500, AT1G19690, ATG2,
ARA12, HB18, AT2G37750, AT3G62080, RAB18, LBD18, AT4G12840, AT2G37650, MYB30, AT1G48100, OFP8, CRF10, AT4G29590, AT5G64540, AT4G23820, AT1G47497, AT3G06220, EDA5, AT3G12900, SWC2, AT5G64100, AT3G46810, AT4G23540, AT1G62270, AT1G66090,
AT4G28570, AT2G47790, KRP6, AT2G17030, AT5G04045, AT5G24352, AT2G16800, NAS1, DAW1, AT2G35840, EMS1, AT5G02730, AT2G21980, AT1G28870, AT2G17300, MYB64, NDF5, AT5G14330, MDP40, VTE5, AT5G40470, GLX2-1, AT3G44870, LIG6, AT4G21895,
DL1B, CPK4, AT3G10770, AT1G63850, EMB2654, AT3G09630, SRD2, SYP61, AT1G66880, VHA-E3, AT5G19120, TIFY10B, AT5G15030, PS2, AT4G36032, NOL, ETG1, UMAMIT33, AT3G01860, MES5, AT1G68872, BBX26, HIP1, AT4G10500, AT1G19880,
AT5G42880, AT5G10580, HVA22G, AT5G61180, TET9, AT2G43890, ROPGEF6, AT1G04570, MIPS1, AT2G44280, AT4G37022, ANK1, AT1G33900, AT1G28310, PAP24, PAO3, AT4G05170, AT1G16180, AT5G45690, SDR5, AT1G14230, AT3G42725, MAP65-4, PPa5, ADK1,
AT5G48460, AT3G02840, PMT2, AT5G66790, AT3G15518, AT4G17840, AT5G46874, AT4G19200, AT1G78915, AT4G02655, NST-K1, ECHIA, AT4G19360, HSPRO2, CGA1, iqd15, PGSIP1, GLN1.3, AT4G28550, AT1G18760, PHB3, GA20OX3, MLO14, AT2G02060, NFU3,
AT1G51440, AT3G28310, AT1G09880, AT1G52130, EIR1, AT5G66607, BARS1, ALE1, JASON, AT1G60300, ICK1, XTH26, AT5G02720, CIPK23, AT2G42320, AT1G18486, PAH2, DML2, AT4G35510, AT2G20560, AT1G09160, AT3G21310, GDU5, AT3G52960, AT3G12650,
AT3G05610, AT1G61590, AT3G17020, XIH, BON3, AT3G11100, AT3G45638, GAMMA-ADAPTIN 1, CYP709B2, AT5G02090, AT5G49215, AT4G37380, AT3G49160, AT4G10845, CHX23, ANNAT8, ARF18, RPK1, NRAMP4, AT4G21950, NAS2, AT1G69190, AT5G50335, PIMT1, ERF11,
AT5G11620, RMA1, CYP76G1, UBC19, PEI1, AT2G23755, NAC077, GLR5, AT3G09620, AT1G18170, AT1G14590, SEC14, AT5G03110, AT3G62990, AT4G24070, NTL8, AT1G34575, CSN5B, AT1G13350, AT4G38200, AT3G42148, SOL1, AT4G23680, AT1G78520, AT2G04910,
AT5G12060, MYB52, MKK8, AT1G67820, AT1G15730, HSFA9, AT1G63510, AT3G57680, AT5G47090, GLDP2, AT4G28840, AT3G20260, AT3G61723, AT2G42190, MAPKKK17, AT4G38350, AT1G59970, G4, AT3G48425, AT2G45300, AT1G73602, AT3G03920, SCAR4, UGT84A2, AT3G55795,
AT5G56260, AT2G43870, EMB2279, CHX25, SLG1, NAT8, AT1G24330, AT5G59700, ATXRCC1, AT4G02110, AT1G06630, PSAT1, AT3G61826, AT5G12110, PnsB2, NAKR3, AT4G35750, AT5G60800, ERD10, AT5G54540, KCS13, XXT5, ACR3, AT5G66650, RLP34,
GALT1, ARP2, AT4G00990, AT1G69420, AT1G34220, AT2G38370, AGF2, NRPA2, AT3G25600, ARPC1A, AT3G47190, AT1G16040, ARFA1F, AT4G28405, IMPA-1, AT4G38940, CRK32, AT2G42110, AT4G01810, AT5G23750, AT3G54750, AT5G03330, AT1G04680, ENODL15, HB25,
ALA1, E2F3, APX6, TTL4, AT4G02170, AT5G23430, UNE18, AT2G45610, AT3G21755, AT5G46220, AT4G02800, AT2G31390, AT3G58310, AT3G57780, AT4G22790, AT2G17695, MIR399f, AT3G19440, AT3G49115, AT1G07476, AOC1, AT5G18430, AT1G06925, AT5G49665, AT5G65180,
AT3G18510, AT2G37200, AT1G10530, AT1G28860, AT5G09443, AT3G24070, AT1G62350, AT3G52920, IDH2, CIPK18, VLN2, 3xHMG-box1, BARD1, AT1G06830, RLM1, SUMO3, PLL1, AT4G03290, AT1G04425, AT1G52320, AT3G19340, AT5G59970, AT5G64600, AT2G28680, AT4G00893,
AT1G66180, AT5G44050, AT1G56385, AT1G51370, AT1G01890, AT1G05960, AT1G55690, ABCG21, AT2G43261, PIPK11, SS2, AT1G52415, AT4G00905, AT1G68490, AT1G76110, HB26, AT3G58800, AT3G53490, AT3G60850, AT2G41800, E13L3, AT2G23060, AGL62, AT1G66940, AT1G15540,
AT4G26450, AT1G19160, AT3G21710, AT1G19900, DOF6, AT1G74460, AT1G22320, AtCDC48B, AT3G20890, AT1G57550, AT2G28710, AT3G03680, AT2G36810, AT4G05090, AT1G68950, AT3G19370, AT2G31945, NF-YA4, ABCB16, AT5G63170, AT4G10480, AT3G14430, AT5G11970, AT1G10850, Mik,
AT5G13600, AT2G34150, AT4G19250, AT3G14750, AT4G18335, AT1G72600, PETE1, AT1G67340, LPP4, TDP1, AT1G66500, AT2G34190, HDG1, DEAR3, HPT1, RPB5E, AT4G22860, EMB3003, CIPK15, AT1G47570, TBL45, AT5G62570, AT1G80530, AT4G10060, VLN4,
AT3G27025, AT3G24610, AT5G04000, GTE8, JMJ18, WOX11, SPS3F, AT2G05920, AT4G29033, AT2G34820, SULTR3;1, AT5G39000, AT2G02023, PUB29, ILR3, AT2G22270, AT5G47160, AT1G16630, AT2G25520, GDH3, DAF1, AT4G38140, ARR15, AT3G63270, AT1G06960,
GEX3, AT1G77100, AT3G01030, ENODL14, AT4G12850, AT1G28815, GGT2, AT2G35215, UGT71B1, CYP79B2, AT3G27340, AT5G03880, AT2G39280, MIF3, UBC5, RABH1e, AT5G39520, AT3G52110, AT3G53600, AT2G45590, AT1G53640, AT2G39530, AT4G00700, HVA22H, PDF2.5,
AT5G56120, AT4G19650, MES17, AT1G07190, AT5G18990, CYP709B3, UF3GT, CYP88A3, AT5G20030, AT1G26410, GRP14, SHM4, EXPA12, AT1G14270, UGT84B1, PLDALPHA1, ANNAT7, TBL22, STP12, CAT6, AT5G46680, MLP-300B, AT3G11180, AT2G18560, FRD3,
AT1G16510, AT1G64300, AT5G42450, AT2G22650, ABCE3, PDIL5-2, AT3G57710, AT3G62860, CRTISO, DET2, RRS1, GXM3, AT5G60940, BRX-LIKE3, AT1G69485, MCCA, APY1, RKD3, FMO GS-OX1, NRPD2B, MCT1, CYP702A3, AT3G50685, PLP4, MBP1,
AT3G20270, DAU1, AT3G29040, AT5G37230, YSL5, AT5G03230, CNGC10, AT4G31895, AT5G38700, AT4G37445, GATL10, AT5G44990, AT3G54310, RCI3, AT1G48490, AT5G12850, MYB87, AT5G03100, AR192, AT5G64552, AGL30, ORP1A, AT4G35810, AT1G53935, AT5G17795,
IGPD, AT1G31780, AT1G15530, AT2G38070, ENODL3, AT5G02570, AT1G11915, MLP328, PYD1, AT5G06220, AT4G05091, RLP44, AT1G70220, CRH1, TT4, TES, AT1G01710, MYB25, AT3G32036, AGP17, CALS1, AT5G51900, AT1G29430, COBL2, AT4G05240,
AT3G12860, JP630, NF-YB7, NOI, SSL4, LTI65, APD1, AT5G10960, CYT1, AT5G55410, SAUR21, AT4G03370, PMM, AT3G09405, AT1G67890, AT4G20770, AT4G28370, AT4G19630, AT5G02740, AT5G64850, AT3G45210, AT5G41900, AT1G45688, AT5G48190, AT1G05660,
AT4G23330, AT3G52260, AT5G26070, FIP2, AT4G23103, AT1G32415, AT1G80960, AT2G04220, AT5G11880, AT4G31570, AT1G04030, AT3G56320, AT5G64380, AT2G41475, NSP5, AT3G56610, AT1G34110, AT1G15140, AT2G33705, AT1G59960, AT3G50230, AT5G60070, TCX2, AT2G02026, AT2G32710,
AT3G56730, NAKR2, AT4G39320, RIP2, APX5, SWN, CYP76C3, CYP86C3, RABA5E, UMAMIT21, ENODL9, ENODL22, GLCAK, AT5G01130, AT1G06060, AT3G48237, ADT2, AT5G67550, AT1G54020, KEA3, AT4G38932, AT1G62070, AT1G76980, AT1G60410, PP2A-2,
POP1, AT5G41450, AT1G27120, AT1G02330, MYB51, AT1G14250, CSLD5, NUDT9, AT5G18310, IRX15-L, CPK16, MCM4, LBD40, RPS2, AT1G24360, UBP1B, AT5G59790, AT1G49420, LBD42, AT3G58610, TTL, ABCF5, AT3G24840, AT1G61200, ARAC9,
AT5G65250, AT5G09560, CYP716A2, AT3G51340, AT1G21326, XND1, AT3G10970, AT5G22070, AT1G56165, ENODL11, CINV2, AT5G64401, AT1G30080, RAC3, ATCHX5, AT5G44375, MKK7, ELF9, HTA7, AT3G10974, AT1G14570, AT1G06148, AT4G30310, PIPK10, PI4K GAMMA 1,
AT4G29035, AT3G48275, AT1G33850, MPPalpha, MIR839, CLPS5, RLK902, AT1G15150, AT1G75600, AT5G42430, AT1G29550, NHL2, FLA3, AT2G45434, HERK1, AT2G30000, MPK11, PSRP3/2, AT1G54240, INT2, GDCH, AT2G20110, AT2G47550, AT2G30985, AT5G63240,
AT5G10290, MLO15, EMB1080, AT5G39450, AT5G62580, AT1G10455, AT3G02640, POLA2, ALDH3I1, AT4G30240, AT1G01225, AT4G38060, AT1G06050, CPL5, AT5G27400, UCP3, AT1G79150, AT1G54920, AT1G76370, AT5G42760, AT1G22730, YKT61, AT3G27570, AT5G52660, WIT2,
ABCB6, A/N-InvD, AT3G27809, AT1G20670, AT5G15360, RLK, PLDALPHA3, AT5G45650, ADG1, AT4G19740, VPS2.2, AtCaN2, EDA36, ATCHX7, GAD3, AT1G70000, AT3G07170, CAD5, AT1G22540, EMB2369, AT5G52670, PER4, AT5G14990, CHX20, MIR827,
AGAL1, PDF2.1, AT5G54067, AT3G10035, ATOZI1, AT1G23350, YSL6, PFK7, ACA7, AT5G60930, AT4G27700, ARF6, AT4G14900, AT5G39960, AT3G17152, AT2G30020, AT3G46280, SRF3, DHS2, AT5G60250, GCL1, AT4G13370, AT5G24810, RPS4, AT3G29195,
AT3G18950, AT4G13710, MIR774a, CPN20, AT3G23360, AT1G80360, AT1G72130, AT1G63820, AT3G61560, CHIL, RCI2A, PHT4;1, AT1G66080, RST1, AT1G01453, AT2G19850, PERK9, ACT11, AT3G01015, AT3G62070, HYR1, AT5G13380, AT4G24265, AT3G02160, GolS3,
AT5G63180, COR15B, AT1G34030, AT2G41225, SRG1, AT5G67090, SPP, ATMAP4K ALPHA1, SOUL-1, HSA32, AT3G61763, AT2G05752, OTP80, AT4G29600, AT2G24834, HSL2, CORI3, AT5G66890, AT1G72855, RALFL18, PTB2, TUA2, MIR859, AT1G68810, AT3G26750,
AT3G22421, PPa2, AAC1, AT4G19580, ISU2, AT1G12800, AT1G18720, SVL4, AT1G07080, AT3G60490, AT2G27500, AT2G05330, AT2G14045, FLP1, AT2G34186, ROPGEF1, AT5G40275, CM3, WRI1, AT1G51035, AT4G40040, RKD1, SNL6, AT1G13608, AT2G15240,
RABC2A, AT1G05410, UMAMIT43-psi, AT4G28230, EB1a, AT5G16650, AT5G24210, OTP43, AT4G13790, GRP2B, AT3G14760, AT1G20880, SSE1, AT1G05280, AT4G08874, SSN2, AT4G30090, AGP15, PDCB4, NUFIP, RECQI1, MGH3, IAA33, UGT73B2, HAC5,
AT3G24216, AT3G62097, AT5G07980, AT3G61770, AT3G59052, JAL31, AT2G17990, AT5G44574, AT3G46410, AT5G04170, AT2G45780, AT1G08170, BTI3, EBP, SCPL49, AT5G10590, AT4G23500, AT1G70985, RBL2, AT1G27040, AT2G47640, GSTU18, AT5G24570, AT2G04300, AT3G52460,
UBC27, MIR837, AT5G26090, AT5G14860, AT1G71430, APL, CYP711A1, pPLAIIIbeta, AT5G05600, AT5G04238, AT3G01630, SNRK2.5, AT5G55893, AT4G14695, ACX6, PERK5, AT4G38070, AT5G47440, PAL1, AT1G07590, XTH11, WAKL1, CRK24, AT3G62110, TPS2,
AT5G14850, AT4G18060, REM1, AT1G30800, AT4G28780, AT5G13590, AT1G02305, AT1G77330, CYP71A24, AT5G27290, CRT1a, AT1G69800, NAP1;2, AT5G58030, AT4G14810, SKL1, AT2G31018, AT4G17718, AT4G11175, AT5G48480, AT5G53260, AT3G59670, ACI1, emb1644, AT2G26050,
AT3G57030, CYCA2;1, ABCI18, EXL4, EDL2, AT3G19663, AT4G05475, DPMS3, AT4G37210, AT3G48420, AT4G19150, AT5G01380, PLE, AT2G10950, SEC15B, FBP7, AT3G62120, AT2G05320, ERG28, AT3G50651, AAP6, AT1G19370, IRX14, IDH-VI, AT1G01350,
EXPA4, ELP1, AT4G21745, AT1G78850, AT5G64541, AT4G28564, IMPA-5, AT2G41190, SERAT1;1, AT4G27880, AT5G01860, OPS, AT2G44530, NET1D, AT3G15550, XTH12, AT1G11070, ENODL10, AT5G45530, SBP1, AT2G03270, ENODL12, AT2G26380, PUX4, EDA12,
AT3G44850, AT4G32560, AT4G26790, AT2G26340, CRK3, AT2G38900, AT5G46020, E2F1, PDV1, AT2G17020, MYB85, AT4G08210, AT3G44170, AT3G05300, AT2G45180, CAT7, DAN1, AT4G26010, AT3G07260, AT1G48550, AT3G17800, ASA1, AT3G55646, HIPP22, AT3G10090,
TRM12, AT4G16695, ICK5, AT5G05830, AT3G53080, AT1G06270, ARF9, AXL, ALPHA-SNAP2, AT1G21510, AT3G59740, KEA2, AT1G12080, GulLO4, AT1G26790, RALFL12, AT5G54062, CYP72A9, AT2G43440, bHLH071, FAS2, NF-YC2, AT3G52670, AT3G05746, AT5G55780,
RBL1, AT5G65575, AT1G66610, AT3G24600, AT3G01513, PI-4KBETA2, AT5G54130, UVR8, AT5G48510, AT3G61827, AT3G27210, AT5G26600, AT3G57200, AT1G44160, AT2G41830, AT3G23270, AT5G48990, AT4G40042, AT1G76910, NRPB1, AT5G41140, AT5G24390, RLP33, CIPK9, AT4G31830,
AT1G67540, AT1G26795, TFL2, AT1G63560, AT5G07310, AT1G64470, AT1G74630, PKS2, AT2G29452, NAC001, EMB2786, AT4G36640, AT1G19310, PMP22, AT1G02650, AT1G06900, AT1G23520, UMAMIT44, AT5G45469, AT1G77250, AT4G27875, AT2G42900, ILL6, AT3G57850, SK5,
AT3G10120, AT1G16100, AT3G05670, AT3G15830, AT1G70505, AT1G50000, AT1G15772, SHA1, AKR4C8, AT3G17080, CDC20.2, AT1G13780, ANNAT3, AT4G27240, PHO2, AT5G61490, CDA1, CYP705A24, AT3G24850, AT3G09800, AtPOT1b, QWRF6, AT1G67130, GR1, BZO2H1,
AT4G22240, IMD1, AT5G59990, AT5G01780, AT3G55890, AT1G64260, CRLK1, ELF4-L3, ATG12A, NET4A, AT5G60010, AT3G53390, AT5G49015, AT3G25970, AT2G40450, AT1G77280, AT3G45093, AT5G41490, AT5G27330, AT2G26440, SEC10, ESP, AT5G65900, PCK1, CPK20,
AT1G63830, UBC10, DMP7, AT4G10010, AT3G09085, AT1G19170, MPK3, AT2G46600, MIR171c, AT2G43240, AT5G43830, TUB4, AT3G07250, AT5G25230, DAU2, BGAL8, ATOBGM, AT3G27050, AT2G33255, FLDH, AT5G40250, AT2G32340, AT2G05160, AT3G19184, TIC110,
AT4G03010, SON1, FIE, AT5G38270, AT3G62000, ZAR1, PR4, SKP2B, AT3G20885, AT3G02832, FED A, SPL, AT2G24360, AT2G27229, APA1, AT1G68110, AT1G76185, AT4G34950, AT3G26820, RLP57, AT5G04350, CML38, AT3G51280, AT1G58602, AT5G16250,
AT1G27060, AT2G29065, AT4G38730, AT1G15620, AT2G35208, AT4G16190, RGF9, AT2G03130, AT1G69890, AT1G73600, AT3G01010, AT3G51230, MIR404, AT1G72550, AT2G44230, AT5G14450, UMAMIT27, AT4G35730, AT2G42180, AT1G52855, AT1G74150, AT1G74370, AT2G41480, AVA-P4, CIPK13,
AT5G26717, PFI, PAB7, Iqd4, CYP71B34, AT3G24230, UGT76C1, TET12, AT3G57840, AT1G65920, DOT3, RGLG4, PLDDELTA, AT4G18425, AT3G50350, AT5G40700, AT2G03000, AT1G60010, AT5G11930, AT2G26200, AT3G48208, AT3G23910, AT5G41850, AT5G41350, UMAMIT36,
JAZ5, RID3, NIMIN-2, AT5G15175, AT1G29800, AT3G19780, AT1G18773, AT1G67035, AT2G24580, SYP111, AT2G29370, PFA-DSP1, AT3G53930, ALY1, AGL17, AT5G05598, AT4G22770, PKR2, AT1G67530, AT1G61920, AT4G37880, AT2G45695, AT3G19850, AT2G28080, AT2G44670,
AT1G20823, AT3G07620, DAR7, SEN2, AT4G23882, AT1G76994, TIF3B1, ARF11, PGSIP7, AT4G24790, AT4G11040, AT5G25475, PYD4, VAR3, AT5G02950, AT3G17160, BGLU15, AT1G48560, AT4G23635, CNGC7, AT3G14960, SYP131, AT2G14378, AT4G02000, CYP72C1,
AT5G41860, AT5G65166, AT3G06130, AT1G30814, VAMP714, AT5G17000, WPP2, AAC2, PTR4, AT5G54530, AT2G02640, AT1G66130, DUR, AT4G26005, AT1G66250, ATSPO11-1, AT3G10310, AT3G05155, AT2G23020, AT4G08035, AT1G60070, DELTA-OAT, FMO GS-OX4, HSP17.6II, AT2G25890,
UBQ10, AT1G34630, AT2G38920, NEK4, AT3G13228, PP2-A12, HKL1, AT5G08500, LQY1, SFP1, AT4G29250, FH4, AT4G39420, AMY1, AT4G36470, AT1G14225, AT3G09130, DELTA-VPE, MAP1B, VP2, AT5G66550, MIR831, AT4G10507, AT5G64550, AT2G37150,
AT4G01380, AT2G17000, BAP2, GPDHp, UCN, AT5G65609, LGT5, BGAL11, AT3G12870, AT4G15140, AT4G00895, GSL10, ERL2, AT1G04660, AT4G17713, PAP17, CLV1, AT4G28990, CNGC13, BPS1, AT5G27410, MYB109, PSY1, UGE5, AT2G46170,
AT4G35725, GSTF7, AT5G07152, PHR2, AT3G03000, AT5G47060, AT5G48560, AT5G13100, AT1G77405, AT2G43460, AT4G14330, AT2G41640, AT3G17350, AT5G40690, UMAMIT40, AT1G22470, CIPK25, AT1G52490, AT5G03370, AT2G20562, AT2G33490, AT1G62030, EMB2261, AT3G46840, BRG2,
AT3G46770, QSOX1, AT1G28880, AT1G16025, AUR2, AT1G01830, AT2G14710, Phox4, AT2G37020, AT5G02615, ATMDAR2, AT5G47180, AT1G30350, TRFL8, TET4, AT1G13570, ALDH3H1, SPL12, NRAMP5, AT5G20225, AT3G62840, AT5G27550, AT1G07985, EIN4, SBPASE,
AT2G37610, AT1G35510, AT3G12880, AT3G58440, AT1G18871, CKX7, SIP4, MAF1, AT3G42150, MBD8, CCD7, AT3G51940, AT2G22660, ATE2F2, AT3G52561, AT3G07660, AT2G07180, AT4G00920, AT1G79160, AT1G60690, AT1G74470, AT1G18560, AT2G41410, ARF1A1C, AT1G78450,
AT3G50764, AT5G19510, GT18, AT3G61118, AT3G25810, AT3G06530, AT1G51340, AGL94, AT3G10810, SYTB, ATN, AT3G29190, AT1G45248, AT5G63150, AT2G31010, AT5G60000, AT5G22600, AT3G06665, AT1G67850, AT1G80450, AT4G16610, AT5G45910, SCRL22, GAMT2, AT1G20530,
MUR3, AT4G29890, AT5G25422, GLTP1, TET11, AT3G10530, EXP3, AT1G02810, XBAT35, AT2G21725, AT1G71420, AT4G29103, SLP2, BGAL3, SBE2.2, GSL1, AT2G29830, AT1G05170, AT5G15320, SDG35, AT1G01260, ASA2, NRT1.9, XPB2, AT5G63145,
AT2G27900, AT3G05130, LIP2, PGP1, TAF11, IMPA-8, AT4G36520, AT3G59850, ABCI10, AT5G08750, AT5G62130, AT1G32730, UTr7, AT4G27585, AT4G23670, TTL2, MAP70-2, AT3G28580, AT1G26160, MED31, NRPD7, AT2G41200, AT5G56075, BT4, AT1G52860,
HBT, ICU2, NQR, APTX, AT5G37790, AT3G58450, AT5G50760, AT1G58590, CPL1, AT5G22050, SCL8, HLS1, DGL1, ARO1, AT5G25590, AT5G43620, AT1G49870, AT1G29785, AT2G01023, VEL1, ROPGEF2, HAT9, AT2G23700, AT5G19570, BGLU9,
AT1G68526, AT5G44760, AT5G06610, PSS1, AT3G01430, AT2G37110, RNS3, CYP81D6, AT5G13920, AT3G02010, AT3G44450, GYRB2, BCAT3, AT4G18900, AT1G78760, AT1G68400, MC5, F3H, CHR11, AT2G40520, GSTF3, ALMT6, OPT2, AT3G49370, TTA1,
AT3G51190, AT2G17540, DEG3, LHCB4.3, ROPGEF3, AT3G55710, MIR866, AT3G15548, AT1G73660, CSDP1, CKB4, AT5G01030, AT2G37585, AT2G18240, AT5G45472, AT5G54400, AT4G33730, PTR5, AT3G50270, PMI15, SWEET12, FAD6, AT2G43250, AT2G46375, AT1G68580,
AT2G17140, AT3G18230, DWA2, AT2G39865, LCR76, AT3G25880, AT4G34320, APO4, AT1G52750, SK12, AT4G14805, WRKY75, SAC9, AT5G54360, NOXY2, MMH-1, AT1G11730, AT3G13226, DAZ1, GPT2, AT2G28620, AT3G48240, B160, AT4G19520, CYCD1;1,
AT1G62370, AT2G16250, AT5G64230, AT3G59150, AT4G22960, AT4G22485, EMB93, CPT, AT3G11320, AT4G15700, ETP1, CSK, AT1G06930, AT3G06778, AT2G39300, AT5G57535, AT1G21722, UNE9, AT3G21620, AT1G52695, AT2G43871, AT5G43390, AT3G11930, APC6, AT5G24080,
AT4G14600, MGL, AT3G53380, COBL11, PG2, AT2G33140, SUC9, MYB3R-5, BCB, AT1G76520, AT5G50860, CYP77A9, AT1G61475, AT2G24460, LBD2, AT5G53310, AT5G61620, KRP2, AT1G04330, AT5G55520, HEXO2, APC2, AT3G10030, AT2G43110, AT1G04850,
AT5G23360, AT1G79720, AT4G26670, ACX3, LSU4, AT3G07450, AT4G26965, AT4G23840, TRP1, AT1G77580, AT5G51180, ABCG2, AT2G17010, MUS81, RGF4, AT5G42200

Regulon: MYB119 binding targets
Family: MYB
Product: myb domain protein 119
GEO sample: GSM1925428
